# regulation of postsynapse assembly

Organism: Danio rerio
Source: Gene Ontology annotations
Aspect: biological process
Evidence codes: IBA biological aspect of ancestor

Any process that modulates the frequency, rate or extent of postsynapse assembly, the aggregation, arrangement and bonding together of a set of components to form a postsynapse.

Genes annotated directly: involved in, IBA (4):
arhgap32a, arhgap32b, arhgap33, cpeb3

Identifier: GO:0150052
Parent terms: is a regulation of synapse assembly; is a regulation of postsynapse organization
Regulates: regulates postsynapse assembly
